# histone H1-4S35 kinase activity

Organism: Bos taurus
Source: Gene Ontology annotations
Aspect: molecular function
Evidence codes: IEA electronic annotation; ISS sequence or structural similarity

Catalysis of the reaction: histone H1-4-serine (position 35) + ATP = histone H1-4-phosphoserine (position 35) + ADP.

Genes annotated directly (1):
- PRKACA (protein kinase cAMP-activated catalytic subunit alpha): enables, ISS; IEA

Identifier: GO:0140198
Parent terms: is a protein serine/threonine kinase activity; is a histone H1 kinase activity
